Organism: Homo sapiens
Source: Harmonizome dataset GeneRIF Biological Term Annotations
Set type: biological term
Association: gene-biological term associations from literature-supported statements describing functions of genes
Measurement: association by literature curation

Genes (10):
APOBEC3G, CFC1, GDF1, MIR423, NPPB, NUP153, PCSK9, PITX2, SETMAR, ZIC3

Gene list: transposition
Any process involved in mediating the movement of discrete segments of DNA between nonhomologous sites. (Gene Ontology, GO_0032196)
